# Congenital Abnormality

Organism: Homo sapiens
Source: Enrichr library DisGeNET
Set type: genes associated with a disease
Resource: https://www.disgenet.org

Genes (606):
MARCHF8, ABCA12, ABCB1, ABCD1, ABHD5, ABL1, ACD, ACE, ACHE, ACTB, ACTG1, ACVR1, ACVRL1, ADAM17, ADAMTS1, ADAMTS13, ADCYAP1, ADCYAP1R1, ADGRG1, ADH1B, ADH1C, AFF3, AFP, AGTR2, AHI1,
AIRE, AKR1A1, AKR1C1, AKR1C4, AKR1D1, AKT1, ALDH1A3, ALDH2, ALG9, ALMS1, ALPP, ALX3, AMELX, ANGPT2, ANKRD11, ANOS1, APAF1, AR, ARF6, ARFGEF2, ARHGEF2, ARL6IP6, ARMC9, ARNT2, ARX,
ASRGL1, ATE1, ATF3, ATHS, ATRNL1, AVP, BBS2, BCL2, BDNF, BHMT, BMP1, BMP2, BMP4, BMP7, BRAF, C1QBP, C2CD3, C5AR1, CAMTA1, CASK, CAT, CCL27, CD24, CD34, CD38,
CD81, CD8A, CDAN1, CDH23, CDH7, CDKN1C, CENPF, CEP290, CFTR, CHAT, CHD7, CHDH, CHRD, CHRM3, CHUK, CITED2, CKAP4, COL2A1, COL3A1, COL4A1, COL4A3, COL4A6, COL8A1, CREB1, CRKL,
CTCF, CTCFL, CTNNB1, CUBN, CUL4B, CYP1A2, CYP1B1, DAG1, DCLRE1C, DCX, DDIT3, DDX11, DEL11P13, DELYQ11, DEPDC5, DGCR, DHCR7, DISC1, DLL3, DNAAF3, DNAAF4, DNMT3B, DOLK, DPYD, DPYS,
DRD2, DUSP2, DYNC1H1, DYNC1I1, DYNLT2B, EDA, EDAR, EFNB1, EFS, EGFL7, EIF4A3, EMILIN2, EMX2, ENG, EP300, EPHA4, EPHA7, EPHX1, EPO, ERBB2, ESR1, ESR2, ETS1, EVC2, EYA1,
F2, F2R, F5, FANCA, FANCC, FANCD2, FBLN7, FBN1, FBXW8, FGF10, FGF16, FGF3, FGF7, FGF8, FGFR1, FGFR2, FGFR3, FGFRL1, FIG4, FLI1, FLNA, FLNB, FMR1, FOLR1, FOXC1,
FOXE1, FOXE3, FOXF1, FOXG1, FOXL2, FOXN1, FOXO1, FRMD4A, FST, FTO, FUS, G6PC3, GAS1, GATA2, GATA3, GATA4, GATA5, GATA6, GCH1, GCLC, GCLM, GDF5, GDNF, GEMIN2, GFI1,
GH1, GJA1, GJA5, GJB2, GJB6, GLI3, GLUL, GNAQ, GNRHR, GPC3, GPR180, GREM2, GRK2, GRP, GSC, GSTK1, GSTM1, GSTP1, GSTT1, GTF2I, GTF2IRD1, H19, HAND1, HAND2, HDAC4,
HESX1, HEY2, HMGB1, HMGN1, HNF1A, HNF1B, HNF4A, HOXA1, HOXA13, HOXA@, HOXB@, HOXC@, HOXD13, HOXD@, HPRT1, HSD11B1L, HSD17B6, HSP90AA1, HSPA9, HTC2, HTT, ICR1, IDH1, IFNG, IFT80,
IGF1, IGF1R, IGF2, IH, IL10, IL4, ING2, INPP4A, INSL3, INSR, IRF6, IRX5, ISG15, ISL1, IST1, ITGB6, JAG1, KANSL1, KATNB1, KCNMA1, KCNQ1OT1, KDM6A, KIF5C, KIFBP, KIT,
KLF4, KLF6, KMT2B, KMT2D, KRIT1, KRT18, L1CAM, LAMB1, LAMB2, LBX1, LHX1, LHX2, LHX3, LHX4, LHX9, LIFR, LIG4, LIPA, LMNA, LMX1B, LZTS2, MAPK3, MASP1, MBP, MCTP2,
MECP2, MED13L, MEF2C, MEIS1, MID1, MIR17HG, MKKS, MLRL, MMP13, MMP14, MMP20, MNX1, MSX2, MT-TL1, MTHFD1L, MTHFR, MTOR, MTR, MTRR, MYC, MYH6, NAA10, NAAA, NABP2, NAT1,
NAT10, NEU1, NEUROG3, NF1, NFATC1, NFIA, NHERF2, NHLH1, NHS, NIPBL, NKX2-1, NKX2-5, NKX2-6, NLRP3, NOA1, NOG, NOL11, NOS3, NOTCH1, NPHP1, NPHP3, NR0B1, NR2E1, NR2F2, NRAS,
NRP1, NRXN1, NTN1, NTRK1, NUCLEOLIN, ODAD1, OFD1, OTOF, OTX2, PAFAH1B1, PAX1, PAX2, PAX3, PAX6, PAX8, PBX1, PBX3, PCDH19, PCSK5, PDLIM3, PDPN, PDXP, PECAM1, PEDS1, PEDS1-UBE2V1,
PGPEP1, PGR, PHOX2A, PHOX2B, PIGA, PIGN, PIGO, PIGT, PIGV, PIK3CA, PIK3CB, PIK3CD, PIK3CG, PITX2, PITX3, PKHD1, PKP2, PLA1A, PLAGL1, PLAT, PLEC, PLG, PLP1, PMP22, PNO1,
POMT1, POMT2, PON1, PORCN, POTEF, PPARG, PRCP, PRDX5, PRH1, PRH2, PRICKLE1, PRKAR2A, PRKCA, PRKD1, PRNP, PRODH, PROK2, PROKR2, PROP1, PRTG, PSAP, PSEN1, PSMG1, PTBP1, PTCH1,
PTEN, PTF1A, PTGDS, PTHLH, PTK7, PTLAH, PTP4A3, PTPA, PTPN11, QRSL1, RAB3GAP1, RAD51C, RBM10, RBMS3, RCAN1, RECQL4, RELN, REN, RET, RIMS2, RIPK4, RIPPLY3, RMDN1, RMDN2, RMDN3,
RNMT, RNU4ATAC, RPE65, RPGR, RPGRIP1L, RPL11, RPL24, RPL5, RPS19, RPS6KA3, RPS7, RREB1, RSS, RTTN, RUNX1, RUNX2, RYR1, S1PR2, SALL1, SALL2, SALL4, SATB2, SC5D, SCAF11, SCN1A,
SEM1, SEMA3A, SERPINA4, SERPINC1, SF3B2, SF3B4, SFTPB, SH3BP4, SHFL1, SHH, SHOX, SIX1, SIX3, SLC12A3, SLC26A4, SLC27A4, SLC31A1, SLC35A3, SLCO6A1, SLPI, SMAD4, SMAD7, SMARCAL1, SMC1A, SMC3,
SMG9, SMN1, SMN2, SMR3B, SMS, SNAP29, SOD1, SOST, SOX11, SOX12, SOX17, SOX2, SOX4, SOX9, SPATA7, SPRY1, SPSB1, SRD5A3, SRGAP3, SRRM2, STAG2, STAR, STAT1, STRA6, STRADA,
STXBP1, SYBU, TBCE, TBX1, TBX22, TBX3, TBX5, TCF4, TCN2, TCOF1, TEAD1, TECR, TEF, TEK, TGDS, TGFA, TGFB1, TGFB2, TGIF1, THPO, THRB, TIMM8A, TMEM165, TMEM67, TMEM87B,
TNR, TP53, TP63, TPM3, TRAF1, TRAF4, TRPS1, TRPV4, TSC1, TSC2, TSHR, TSHZ1, TSPYL1, TSPYL2, TTF2, TUBA1A, TUBB, TUBB2B, TUBB3, TUBB4A, TUBGCP6, TWIST1, TXN, TXNRD1, TYR,
UBE2V1, UPK2, UPK3A, USP9X, UVRAG, VANGL1, VANGL2, VEGFA, VHL, VWF, WDR62, WNT3, WNT5A, WT1, WWP2, XIST, YWHAE, ZEB1, ZEB2, ZFP36, ZIC1, ZIC2, ZIC3, ZIC4, ZIC5,
ZNF253, ZNF423, ZNF436, ZNF569, ZNF629, ZNF763
